Set: regulation of mitotic cytokinetic process
Species: Homo sapiens
Database: Harmonizome dataset GO Biological Process Annotations 2025
Link: http://amigo.geneontology.org/amigo/term/GO:1903436
Set type: biological process
Association: gene-biological process associations from curated gene annotations
Measurement: association by literature curation

Genes (7):
ARF6, ECT2, EXOC7, KIF20B, NUP62, RAB11A, RAB11FIP3
